GO term: transcription initiation at RNA polymerase II promoter
Species: Arabidopsis thaliana
Database: Gene Ontology annotations
Description: A transcription initiation process that takes place at a RNA polymerase II gene promoter. Messenger RNAs (mRNA) genes, as well as some non-coding RNAs, are transcribed by RNA polymerase II.
Identifier: GO:0006367
Synonyms: transcription initiation from Pol II promoter; transcription initiation from RNA polymerase II promoter
Parent terms: is a DNA-templated transcription initiation; part of transcription by RNA polymerase II
Child terms with annotated genes: transcription initiation-coupled chromatin remodeling (9); RNA polymerase II preinitiation complex assembly (11); RNA polymerase II transcription initiation surveillance (2)
Aspect: biological process
Evidence codes: IBA biological aspect of ancestor; IEA electronic annotation

Genes annotated directly: involved in, IEA (10):
TAF11b, TAF11, AT1G07470, AT1G12400, AT1G62886, AT1G03280, TAF7, TAF6B, TAFII59, AT4G24440

Genes annotated directly: involved in, IBA (20):
NRPD2B, CDKD1;1, CDKD1;3, NRPB9B, NRPB7, NRPB2, AT4G17020, TAFII15, AT1G18340, TAF2, CAK4, TAF4, TAF5, TAF4B, CYCH;1, NRPD2A, NRPB9A, NRPB4, AT4G30825, GTF2H2

Genes annotated directly: involved in, IEA; IBA (11):
- AT1G07480 (Transcription factor IIA, alpha/beta subunit)
- AT1G75510 (Transcription initiation factor IIF, beta subunit)
- AT3G52270 (Transcription initiation factor IIF, beta subunit)
- AT4G20330 (Transcription initiation factor TFIIE, beta subunit)
- AT4G20340 (Transcription factor TFIIE, alpha subunit)
- AT4G20810 (transcription initiation factor IIE (TFIIE) alpha subunit family protein / general transcription factor TFIIE family protein)
- AT4G21010 (Transcription initiation factor TFIIE, beta subunit)
- AT5G59230 (transcription factor-like protein)
- RAP74 (transcription initiation factor IIF subunit alpha RAP74)
- XPB1 (DNA repair helicase XPB1-like protein)
- XPB2 (homolog of Xeroderma pigmentosum complementation group B 2)

Further genes annotated to more specific terms (16):
- AT1G05910 (cell division cycle protein 48-related / CDC48-like protein)
- AT1G71730 (uncharacterized protein)
- AT3G15120 (P-loop containing nucleoside triphosphate hydrolases superfamily protein)
- B160 (protein B160)
- CLF (SET domain-containing protein)
- EER4 (Transcription initiation factor TFIID subunit A)
- EMB1895 (ARM repeat superfamily protein)
- EMF1 (embryonic flower 1 (EMF1))
- FIE (Transducin/WD40 repeat-like superfamily protein)
- HAF01 (HAC13 protein (HAC13))
- HAF2 (histone acetyltransferase of the TAFII250 family 2)
- SIEL (ARM repeat superfamily protein)
- TAF12 (TBP-associated factor 12)
- TAFII21 (TATA binding protein associated factor 21kDa subunit)
- WDR5a (Transducin/WD40 repeat-like superfamily protein)
- WDR5b (Transducin/WD40 repeat-like superfamily protein)
